lipid import into cell
Homo sapiens, Harmonizome dataset GO Biological Process Annotations 2025

Link: http://amigo.geneontology.org/amigo/term/GO:0140354
Set type: biological process
Association: gene-biological process associations from curated gene annotations
Measurement: association by literature curation

Genes (12):
ACSL1, ACSL3, CD36, PLPPR4, RPS6KB1, SLC27A1, SLC27A2, SLC27A4, SLC27A5, SLC27A6, SPX, STRA6
